spine apparatus assembly
Bos taurus, Gene Ontology annotations

The aggregation, arrangement and bonding together of a set of components to form a spine apparatus.

Identifier: GO:1905355
Synonyms: spine apparatus formation
Parent terms: is a organelle assembly
Aspect: biological process
Evidence codes: IBA biological aspect of ancestor; IEA electronic annotation

Genes annotated directly (1):
- SYNPO (synaptopodin): involved in, IBA; IEA
